Tob1
Mus musculus, miEAA, NPInter mature

microRNAs (19):
mmu-miR-466b-3p, mmu-miR-466a-3p, mmu-miR-1187, mmu-miR-9-3p, mmu-miR-466c-3p, mmu-miR-30d-5p, mmu-miR-599, mmu-miR-302c-3p, mmu-miR-30e-3p, mmu-miR-709, mmu-miR-764-3p, mmu-miR-669b-5p, mmu-miR-216b-5p, mmu-miR-302b-3p, mmu-miR-216a-5p, mmu-miR-411-3p, mmu-miR-466e-3p, mmu-miR-693-3p, mmu-miR-30a-3p
